Gene list: positive regulation of insulin receptor signaling pathway (GO:0046628)
Species: Drosophila melanogaster
Database: FlyEnrichr library GO Biological Process 2018
Set type: genes annotated to a Gene Ontology biological process

Genes (12):
mTor, DENR, ImpL2, Lst8, CycG, lin-28, Elp6, step, melt, Lpin, rictor, Sin1
